microRNA set: Slc22a17
Species: Mus musculus
Database: miEAA, miRTarBase mature

microRNAs (1):
mmu-miR-541-5p
